Organism: Mus musculus
Source: miEAA, GO Annotations indirect mature

microRNAs (3):
- mmu-miR-709
- mmu-miR-590-3p
- mmu-miR-129-5p

microRNA set: NAD+- protein-lysine ADP-ribosyltransferase activity (GO:0140804)
